ZBTB7A (zinc finger and BTB domain containing 7A)
Homo sapiens, ChEA3 tissue library, brain

Content: genes co-expressed with the factor in samples of this tissue

Co-expressed genes (300):
SYN1, VAMP2, NRGN, MT-ND3, CA11, PRRT1, CABP1, CPLX1, MGLL, PRKAR1B, SNCB, NFIC, CEND1, CAMK2B, RBFOX3, SULT4A1, CAMK2N1, RUNDC3A, KCNAB2, SNPH, YPEL3, RNF208, GNAO1, FBXL16, DMTN,
FAIM2, SLC25A23, PRKCG, ASPHD1, NR1D1, CELF4, RPH3A, SLC17A7, ASPNAT, CLIP3, SIRPA, DGKZ, ABHD8, CBX6, CHRM1, ITPK1, KNDC1, HCN2, CACNG3, SYNPO, SYT7, STX1B, HPCA, KCNJ4, PNMA8B,
MAPRE3, CAMTA2, THY1, PSD, TMEM59L, VWA5B2, ARHGDIG, RBFOX1, JPH3, RAB3A, TUBA4A, SLC22A17, NBL1, SCN1B, GALNT9, PIP5K1C, PHYHIP, PACSIN1, EPHB6, TCEAL6, CNNM1, SLC8A2, IQSEC2, CALY, RP5-1187M17.10,
ITPKA, KCNH3, CARMIL2, TLE5, PANX2, UNC5A, FXYD1, ZBTB4, AGAP3, SEPTIN5, LYNX1, NPM2, JPH4, IQSEC3, CDK5R2, LGI4, NEURL1, RHBDL1, PALM, TOLLIP, SEZ6L2, KCNJ9, LMO4, BEGAIN, MAP1LC3A,
MAP3K10, KCNS1, CAMK2N2, EXTL1, AJM1, MAPK8IP2, RASD2, DLGAP3, PCSK1N, MAPK8IP1, GRK2, SCN2B, STAC2, NAPA, DNM1, FKBP8, NCDN, HAPLN4, PRRT2, CHST1, CBX7, CTXN1, ADGRL1, WBP2, EEF1A2,
SYP, CAMK1D, PTK2B, MT-ND6, FBXO44, CAMK2G, BRSK1, PRNP, DIRAS1, TMEM151A, TPPP, PITPNM3, VIPR1, KLC2, MT-ND1, DDN, LMTK3, SPRYD3, SLC6A7, ARHGEF4, PNCK, LGI3, GAS2L1, SHISA4, CPLX2,
OLFM1, CACNB1, B4GAT1, RAPGEFL1, ADAP1, GIT1, SLC6A17, NGEF, PPP2R2C, NOXA1, IQSEC1, TESPA1, ST6GALNAC6, CRACDL, SYNGR1, KCNC3, NHERF2, CDH22, TOM1L2, DLG4, CCK, SV2A, PTGDS, KIFC2, SCAMP5,
GABRD, HR, CA7, PEBP1, OGDHL, SHISA7, TUBB4A, PLEKHM2, ADAM11, TMEM130, TNK2, MGAT5B, TNFSF12, PIANP, GRIN1, MAPK3, ANKRD34A, IGSF8, TCEAL2, RGS11, GOLGA7B, AIFM3, CKMT1B, TCEAL5, ATP6V1G2,
PDZD4, ABTB1, CAMKK1, CLSTN1, CEP170B, SYT5, AGAP2, ARF3, MEF2D, DPP6, NDRG2, KCNF1, GNG7, ZFYVE28, FBXO41, PPP1R9B, BP-2171C21.5, STXBP1, SLC12A5, S100A1, MT3, GPR162, ADORA1, MT-ND2, RASGRF1,
NRXN2, SRCIN1, FAM107A, MINK1, ATP6V0A1, SH3GLB2, FBXO2, CLEC2L, EPB41L1, ATP2B3, CPNE5, NFIX, HRH3, DNAJB2, ZNF358, CASKIN1, AC255361.1, PDE4A, RAP1GAP, MT-ND4L, NCS1, CALM3, GRINA, CNTNAP1, NPTXR,
NPDC1, PDE2A, NTM, PPP1R12C, KIF5A, PPP1R1B, STX1A, MAPK8IP3, PDXP, ZER1, BAIAP2, TTC9B, BCL2L2, CACNG8, NDRG4, SPOCK2, CAMK2A, RNF112, NRN1, SMIM45, SYN2, CCDC3, THRA, GP1BB, TMCC2,
KCNIP2, NSMF, ICAM5, ROGDI, TMEM179, CCDC85B, UBXN6, ARHGEF25, GDI1, ATP1A1, TPRG1L, CHGA, CACNG2, SCRT1, ALDOC, CAMKK2, LMTK1, CORO6, CACNA1I, ADGRB2, ANKRD24, ABR, COX7A1, NGB, SLC6A1
